distal arthrogryposis type 2B
Danio rerio, Alliance of Genome Resources disease annotations

A distal arthrogryposis characterized by contractures of the distal joints of the limbs, triangular face, downslanting palpebral fissures, small mouth, and high arched palate.

Identifier: DOID:0111599
Synonyms: arthrogryposis multiplex congenita, type 2B; DA2B; distal arthrogryposis multiplex congenita, type 2B; distal arthrogryposis multiplex congenita type II, with craniofacial abnormalities; Freeman-Sheldon syndrome variant; FSSV
Parent terms: is a Distal Arthrogryposis Type 2
Child terms with annotated genes: distal arthrogryposis type 2B1 (6); distal arthrogryposis type 2B2 (2); distal arthrogryposis type 2B3 (13)
Evidence codes: IEA electronic annotation

Associated genes (4):
- myhz1.2 (myosin, heavy polypeptide 1.2, skeletal muscle): implicated via orthology, IEA based on MYH3 (Hsa)
- tnnt3a (troponin T type 3a (skeletal, fast)): implicated via orthology, IEA based on TNNT3 (Hsa)
- tnnt3b (troponin T type 3b (skeletal, fast)): implicated via orthology, IEA based on TNNT3 (Hsa)
- tpm2 (tropomyosin 2 (beta)): implicated via orthology, IEA based on TPM2 (Hsa)

Further genes annotated to more specific terms (18):
- tnni2a.4 (troponin I type 2a (skeletal, fast), tandem duplicate 4)
- myh7 (myosin heavy chain 7)
- tnni2b.1 (troponin I type 2b (skeletal, fast), tandem duplicate 1)
- myhz2 (myosin, heavy polypeptide 2, fast muscle specific)
- tnni2a.3 (troponin I type 2a (skeletal, fast), tandem duplicate 3)
- myh6 (myosin, heavy chain 6, cardiac muscle, alpha)
- smyhc3 (slow myosin heavy chain 3)
- myhc4 (myosin heavy chain 4)
- tnni2a.2 (troponin I type 2a (skeletal, fast), tandem duplicate 2)
- myh7l (myosin heavy chain 7-like)
- tnni2a.1 (troponin I type 2a (skeletal, fast), tandem duplicate 1)
- myhz1.1 (myosin, heavy polypeptide 1.1, skeletal muscle)
- myhz1.1l (myosin, heavy polypeptide 1.1, like)
- myhb (myosin, heavy chain b)
- myhz1.3 (myosin, heavy polypeptide 1.3, skeletal muscle)
- smyhc2 (slow myosin heavy chain 2)
- tnni2b.2 (troponin I type 2b (skeletal, fast), tandem duplicate 2)
- smyhc1 (slow myosin heavy chain 1)
